# regulation of cyclin-dependent protein serine/threonine kinase activity

Organism: Aspergillus nidulans FGSC A4
Source: Gene Ontology annotations
Aspect: biological process
Evidence codes: IBA biological aspect of ancestor

Any process that modulates the frequency, rate or extent of cyclin-dependent protein serine/threonine kinase activity.

Genes annotated directly (1):
- bcp1: involved in, IBA

Identifier: GO:0000079
Synonyms: regulation of CDK activity
Parent terms: is a regulation of protein serine/threonine kinase activity
